Kinase: PLK4 (polo like kinase 4)
Species: Homo sapiens
Database: KEA3, The Kinase Library library
Content: substrates predicted from peptide-array kinase motifs

Predicted substrates (808):
TUBB3, TRIO, MAPT, DNAJB4, TUBB2A, CAMK2D, PON3, SLC4A1, DIP2B, FKBP4, GCN1, TMIGD2, DDX39A, BLVRA, ATP2B1, PDPK1, GNAI2, SUMO3, PUM1, CLSPN, TARDBP, ADRB2, ILF3, RPS2, TPX2,
HSP90AA1, MVB12A, HERC2, WASHC2A, ARHGEF6, PPHLN1, DISP1, CLTC, PPP2R5D, NCBP3, DAB2IP, PBX1, H2BC26, PTGES3, LOC102724159, ALMS1, SERPINB5, ZBTB44, ATP5PO, PPP1R12A, ACAP1, GAB1, MYH11, FOXK1, MAP3K8,
SLC10A2, MAP7, AHI1, MED29, DDIAS, SEC16A, NCK1, MARCHF7, EIF4E, NCOR1, CIT, ICAM3, GTF2E2, MYC, PTPRU, LRFN1, DDX59, CEBPZ, EPS15, CAMKK1, RBPJ, MEAK7, ZNF121, TNNT3, ANXA2,
SUCLG1, CTNNB1, KIAA0930, DSG2, CEP164, RPL28, NADK, SCN5A, FBXW5, GTF3C2, SAFB, NONO, MAD1L1, UBAP2L, ANXA11, NFATC2IP, RUNX3, ELOVL5, RAI1, SDK2, SLC25A23, SLTM, TC2N, HRH1, SPATS2,
NUP107, MOB1A, ATRIP, STRADA, SUMO2, DOCK8, ETF1, BAIAP2L2, ZEB1, MYH3, AGGF1, UBE4B, EPRS1, PIEZO1, RUNX1, SNRNP200, AKT2, CA8, STRN, HOOK3, KIAA1671, ZKSCAN1, UBE2I, LRRC41, SEC31A,
CCT2, RAB11FIP1, KIF20A, HINT1, UBE2D4, ANAPC1, NVL, MTCL2, EGFR, HSPB7, PAK2, SAPCD2, PSMC4, LGALS1, TUBB2B, NFAT5, TUBB4B, RELB, RBM17, UBE2D2, F2R, FTH1, SLC9B2, NEDD1, AMIGO2,
EIF4EBP2, USP34, MYH4, ANXA5, NFIC, TNFRSF10A, RANBP2, ZFP36L2, ADGRG2, ANTXR2, CENPN, TOP2B, ULK3, ZNF281, KIF4B, UBE2D3, ZNF638, LDHA, CLMN, SORT1, PRKD3, PPP1R15B, CRACR2B, KNTC1, SPAG5,
SIK2, ASPM, PPP1R3E, FRS2, SLC8B1, ZC3H4, CCAR2, POU3F2, GIT2, SUGT1, NSF, CASP7, RAB44, TDRD3, PIBF1, WNK1, PPP6R3, CAD, AGTRAP, BMPER, TEKT3, VIRMA, MTA1, RFC3, SOX10,
NCOR2, MPP1, MAP4, SLC30A1, INF2, HLA-B, GNAI3, FERMT2, KIF2C, KRT6C, SDCCAG8, BNIP3L, ACTC1, SPAG9, TRIP6, RBL2, FOXO1, PPP2R1A, PPP2R5C, PTGER4, YY1, HASPIN, YTHDF3, MICAL3, MYO10,
SNW1, RABL6, HNRNPA0, FOXM1, PRRT4, AZI2, DOCK7, HCFC1, PHB2, SAMD4A, ATP5F1B, NECTIN3, ASCC3, VDAC2, RANGAP1, LIMA1, ZBTB48, GTPBP1, TSC22D4, MOB1B, FFAR4, MOGS, PCM1, MUC1, RUNX2,
SSH2, TUBB4A, SAMD4B, SPIRE2, PTK2B, MAP2, SYNE1, TRPM2, KIF4A, WDR81, IGF1R, DOCK4, SIPA1, MDC1, VIPR2, ZC3H14, ALPK3, HNRNPA2B1, MRTFA, CTCF, SPIRE1, UFD1, PCBP3, TNFAIP1, CGN,
NAPA, WDR62, IQSEC1, UGDH, PRKCB, TAOK2, TTN, RAB11FIP5, FOXO3, MRE11, TTC7A, ARHGAP22, BAZ2A, IL16, RACK1, GOLGB1, PLEC, DDX20, GNAI1, DDX27, CDC42EP4, ACTA1, MBP, TRIM2, TGFB1I1,
UBXN4, RRP1B, TYR, ALPL, PRC1, PPIA, KIF2A, IQGAP2, DDX24, KLF12, TBC1D10C, FUS, PLCD3, AIFM1, MTSS2, RPS11, RIF1, RPL27A, DGCR8, USP15, NF1, FARP1, DAPP1, PATZ1, TERF2IP,
ARHGEF7, CKM, PELP1, SYNPO, EEF2, RPRD2, AKAP9, CNR1, VWF, RGS18, EEF2K, PHF2, BCL7C, DLC1, EDNRA, SYNJ1, RPS18, CRACDL, UBR5, PPM1B, FBLIM1, ARHGEF12, SLC22A16, SORBS1, TNIK,
KCNQ2, EPS8L1, OCRL, TMEM94, GPRC5C, PTRH2, EIF4EBP1, SBDS, ABT1, ADD1, TMX1, BRD7, VDAC3, SPEN, RASAL3, ATXN10, MYB, GRHL1, NES, SUPT16H, BCL3, ZFHX4, CDCA2, HIPK1, HK2,
TCF20, TJP3, PDLIM1, ZHX1, ECT2, PKN2, MYH6, LTV1, PSMA2, MYH1, PSD4, RNFT2, TLN1, TNFRSF4, KRIT1, SLC4A4, DOCK5, CLN6, PKP1, HSPD1, SLC6A15, TOB1, CAMSAP2, NAT10, NUMA1,
F11R, MYH7, MARK3, RSBN1L, ABCE1, RUFY1, PTPRN2, SUN1, CNN3, KIDINS220, ELP1, MAST2, DOCK9, SRRM2, TACC3, ITGB4, CHAF1A, C1QTNF1, SGPL1, FLT3, TAOK1, ZFHX3, FIGNL1, STIM2, EEPD1,
BCL2L13, WDHD1, CEP120, IFIH1, CXXC5, PPP1R12B, RAB11FIP2, VPS26A, SF3A2, PLEKHA7, ADAR, TBC1D13, CELSR1, EIF3C, SIRT1, ATXN3, RIPK1, ATAD2, CERT1, PHLPP1, GCG, MLH1, GSK3A, PCBP2, UBE2D1,
GRID2IP, ARMCX3, PIK3R4, HUWE1, POLR1F, FLNA, H2BC21, ZFC3H1, NR1I2, CDC37, DCLK2, PNPLA7, MIS18BP1, SON, MID1IP1, AFDN, BRCA2, ARHGAP15, RAE1, RRP1, SGO2, PHRF1, CDK17, NUFIP2, CORO1C,
ANKRD17, HNRNPU, PARVA, ERBB2, MAP1B, AATF, GNAT1, SHC1, GTF2I, SSH1, VDAC1, SENP1, ARAP3, NME1, SLAMF6, CRYBG1, ZNF670, SLC31A1, TP53BP1, PANK4, ASAP1, ABCC1, KMT2A, MTDH, WASF2,
CALD1, TBC1D22B, RESF1, PCBP1, TAOK3, MGA, STRBP, EIF3CL, SNX27, WASHC2C, SERBP1, FNIP1, LYST, RBM15, ZC3HAV1, ARPC5, LCK, ZFP36L1, ZDHHC5, AFG2A, LPCAT2, MSANTD4, MIS18A, IGF2BP3, SVIL,
ATP2B2, MYOM2, PARD6B, ERRFI1, NME2, ZC3H11A, OXTR, OSBPL10, PTEN, HEATR1, EXPH5, ANTXR1, MYH14, KIF14, SYNM, DENND4C, KRT6A, CGRRF1, SCARF2, SLC66A2, PINK1, DCAF5, VIM, KCNJ1, DEK,
HNRNPF, PARP12, DHX15, RAD9A, ZNF622, ANK2, DDX3X, MACO1, SHKBP1, ACTG2, PGLS, FNBP1, RYBP, SIPA1L3, HSP90AB1, RTKN, PARVB, GNAL, PTPN6, FLRT3, RAF1, NECTIN1, SLC14A2, NUP133, MYH9,
OSBPL8, ARHGAP23, RAPGEF2, SEC61A1, SMAD5, SH3BP4, MTCL1, ANKRD10, SYTL4, NELFE, INSR, RGS3, TNS1, PARD3B, TMED8, BMP2K, TP73, PRKCA, SMARCB1, MAPK7, SPART, TTBK2, JRK, GPR37L1, IKBKB,
PANX1, HIF1A, SUGP2, ZMYM4, MYOZ3, DHRS7, AKT3, RBM6, DBNL, TLK2, ASH1L, ALX1, RMI1, RNF213, EIF4G2, CENPF, SBNO1, MYLK, CELSR2, DOCK6, SF3A3, SERPINE1, PPP1R3G, EIF2D, ELAC2,
BLTP1, SDCBP, NRBP1, RELA, ZDBF2, CCNY, OBSCN, KIF11, MPIG6B, IRF2BP2, RAP1A, GLUD1, DSTN, MAP4K2, SHCBP1, TMPO, MCC, HNRNPLL, PLA2G4A, TNRC18, RAN, AKT1, ZNF668, CREM, TOPORS,
CPAP, CDC42SE2, OSBP2, MAP3K20, NPR1, RIPOR3, TMEM115, TRMT2A, FOXK2, ZAP70, PPM1A, CD5, CLIP1, UNC45A, CCDC88C, MAPK8, MAP1LC3C, UNC119B, INPP5D, CHD7, PGK1, GIT1, VPS9D1, MAP1A, ETFDH,
GNAO1, FUBP1, EFHD2, DIS3L2, PRRC2C, RIN2, STK11, COPS5, SRPRA, FCHSD2, SENP3, CFTR, NUP43, RIPOR2, ZBTB2, BRAP, ATP2B4, BCLAF1, QARS1, VAV2, PARP4, ERBB4, PWP2, MYG1, ATG2B,
THSD1, PALM2AKAP2, CDC25B, OTOP3, KCNB2, TMF1, UIMC1, DTX3L, TP53RK, ANKRD11, AKAP6, EZR, RAPH1, ZFHX2, MAP4K3, HECTD1, SEC62, CCDC6, PFN1, ST13, ABLIM1, DSN1, TANC1, CENPL, PFKM,
ACTA2, PIK3R5, CDC25C, SLA, S100A14, CUL4B, DLG5, MYH2, MYH8, TJP1, TRIP12, TUSC2, FLRT1, RBBP8, IRS4, SLC25A46, BZW1, FASN, CDC73, GSK3B, CAMSAP1, VAV3, NR3C1, KRI1, KPNA2,
HNRNPM, GNAT2, LPAR1, MTF2, TRPM4, SRXN1, SLX4, CEP97, BUB1, TNS3, SLC20A2, CCT6A, VCL, PXN, LASP1, RASSF1, PLEKHM1, SAMHD1, AHCTF1, TACC1, TUBB, SEC22B, CPS1, GGPS1, MATR3,
CAMSAP3, PLEKHA6, PHKB, MAPK10, NPY2R, GNAS, APP, RSF1, PTPN13, GNAQ, TUBB6, CACNA1C, TRAF2, MTUS1, GNAT3, SH3PXD2B, BLM, EPB41L2, TOR1AIP2, NCAPH, NOTCH2, GJD2, RCOR1, SLC38A2, SGO1,
MYO7B, SLU7, SIPA1L1, SHANK3, MFF, STIL, CCDC88A, SKAP2
